# GOMF_MEMBRANE_MEMBRANE_ADAPTOR_ACTIVITY

Organism: Homo sapiens
Source: MSigDB 2026.2.Hs, GO molecular function

membrane-membrane adaptor activity

Members (19):
BNIP3 CPLX2 GRAMD2A NME3 NME4 PDZD8 RETREG1 RETREG2 RETREG3 SELENON STX1B STXBP1 SYT1 TPRG1L TRABD VAPA VAPB YKT6 ZFYVE27

Exact source: GO:0140177
